# cerebral malaria

Organism: Mus musculus
Source: miEAA, MNDR mature

microRNAs (3):
mmu-let-7i-5p, mmu-miR-150-5p, mmu-miR-27a-3p
